microRNA set: mir-4510
Organism: Homo sapiens
Source: miEAA, miRBase Family precursor

microRNAs (1):
- hsa-mir-4510
